# Arrest cells, Prostate

Organism: Homo sapiens
Source: singleCellBase
Tissue: Prostate

Markers, PMID 31317052 (1):
GAS5

Papers: Single-cell RNA-Seq analysis identifies a putative epithelial stem cell population in Human primary prostate cells in monolayer and organoid culture conditions
